GO term: response to corticosterone
Species: Rattus norvegicus
Database: Gene Ontology annotations
Description: Any process that results in a change in state or activity of a cell or an organism (in terms of movement, secretion, enzyme production, gene expression, etc.) as a result of a corticosterone stimulus. Corticosterone is a 21 carbon steroid hormone of the corticosteroid type, produced in the cortex of the adrenal glands. In many species, corticosterone is the principal glucocorticoid, involved in regulation of fuel metabolism, immune reactions, and stress responses.
Identifier: GO:0051412
Synonyms: response to corticosterone stimulus
Parent terms: is a response to glucocorticoid; is a response to mineralocorticoid; is a response to alcohol; is a response to ketone
Child terms with annotated genes: cellular response to corticosterone stimulus (5)
Aspect: biological process
Evidence codes: IDA direct assay; IEA electronic annotation; IEP expression pattern; IMP mutant phenotype; ISO sequence orthology

Genes annotated directly (46):
- Cdkn1a (cyclin-dependent kinase inhibitor 1A): involved in, IEP PMID:17460069
- Comt (catechol-O-methyltransferase): acts upstream of or within, ISO
- Hsd17b3 (hydroxysteroid (17-beta) dehydrogenase 3): involved in, IEP PMID:18335507
- Trh (thyrotropin releasing hormone): involved in, IEP PMID:16293347
- Prkca (protein kinase C, alpha): involved in, IEP PMID:17873323
- Nr3c1 (nuclear receptor subfamily 3, group C, member 1): involved in, IDA PMID:10399770; IEP PMID:16673181
- Bdh1 (3-hydroxybutyrate dehydrogenase 1): involved in, IEP PMID:8858202
- Fosl1 (FOS like 1, AP-1 transcription factor subunit): involved in, IEP PMID:18485334
- Hsd3b2 (hydroxy-delta-5-steroid dehydrogenase, 3 beta- and steroid delta-isomerase 2): involved in, IEP PMID:8027581
- AABR07013776.1: involved in, IEA
- Slc18a2 (solute carrier family 18 member A2): involved in, IEP PMID:19494803
- Aanat (aralkylamine N-acetyltransferase): involved in, IEP PMID:17014691
- Nefl (neurofilament light chain): involved in, IEP PMID:17229084
- Ntrk3 (neurotrophic receptor tyrosine kinase 3): involved in, IEP PMID:14557907
- Nos3 (nitric oxide synthase 3): involved in, IEP PMID:11304519
- Agtr1a (angiotensin II receptor, type 1a): involved in, IEP PMID:7594440
- Ptgs1 (prostaglandin-endoperoxide synthase 1): involved in, IEP PMID:18584335
- Ccnd1 (cyclin D1): involved in, IEP PMID:12807724
- Nts (neurotensin): involved in, IEP PMID:7623287
- Prkn (parkin RBR E3 ubiquitin protein ligase): involved in, IEP PMID:14663185
- Htr7 (5-hydroxytryptamine receptor 7): involved in, IDA PMID:19617650
- Mfn1 (mitofusin 1): involved in, IEP PMID:22244747
- Ccne1 (cyclin E1): involved in, IEP PMID:12807724
- Serpina7 (serpin family A member 7): involved in, IEP PMID:8365361
- Calm2 (calmodulin 2): involved in, IEP PMID:16503919; IEA
- Grm5 (glutamate metabotropic receptor 5): involved in, IEP PMID:20600666
- Crh (corticotropin releasing hormone): involved in, IEP PMID:21664419
- Star (steroidogenic acute regulatory protein): involved in, IEP PMID:18335507
- Junb (JunB proto-oncogene, AP-1 transcription factor subunit): involved in, IEP PMID:18485334
- Nr3c2 (nuclear receptor subfamily 3, group C, member 2): involved in, IDA PMID:10399770
- Hdac6 (histone deacetylase 6): involved in, IMP PMID:22331421
- Hsd3b1 (hydroxy-delta-5-steroid dehydrogenase, 3 beta- and steroid delta-isomerase 1): involved in, IEP PMID:18335507
- Maob (monoamine oxidase B): involved in, IEP PMID:15919584
- Bax (BCL2 associated X, apoptosis regulator): involved in, IEP PMID:17562391
- Fos (Fos proto-oncogene, AP-1 transcription factor subunit): involved in, IEP PMID:18485334
- Avpr1a (arginine vasopressin receptor 1A): involved in, IEP PMID:15475662
- Reln (reelin): involved in, IEP PMID:19477232
- Ucn3 (urocortin 3): involved in, IEP PMID:16809443
- Calm1 (calmodulin 1): involved in, IEP PMID:16503919; IEA
- Bcl2 (BCL2, apoptosis regulator): involved in, IEP PMID:17562391
- Cyp11a1 (cytochrome P450, family 11, subfamily a, polypeptide 1): involved in, IEP PMID:18335507
- Calm3 (calmodulin 3): involved in, IEP PMID:16503919; IEA
- Fosb (FosB proto-oncogene, AP-1 transcription factor subunit): involved in, IEP PMID:18485334
- Cartpt (CART prepropeptide): involved in, IEP PMID:15652661
- Th (tyrosine hydroxylase): involved in, IEP PMID:19494803
- Pebp1 (phosphatidylethanolamine binding protein 1): involved in, IEP PMID:18311602

Further genes annotated to more specific terms (5):
- Atp2b1 (ATPase plasma membrane Ca2+ transporting 1)
- Foxo3 (forkhead box O3)
- Grin2b (glutamate ionotropic receptor NMDA type subunit 2B)
- Lmnb1 (lamin B1)
- Npas4 (neuronal PAS domain protein 4)
